# GO0030131 clathrin adaptor complex

Organism: Homo sapiens
Source: miEAA, miRWalk GO mature

microRNAs (58):
- hsa-let-7b-5p
- hsa-let-7e-5p
- hsa-miR-1-3p
- hsa-miR-100-5p
- hsa-miR-101-3p
- hsa-miR-103a-3p
- hsa-miR-106b-5p
- hsa-miR-10b-5p
- hsa-miR-122-5p
- hsa-miR-1226-3p
- hsa-miR-1229-3p
- hsa-miR-124-3p
- hsa-miR-130b-3p
- hsa-miR-145-5p
- hsa-miR-146a-5p
- hsa-miR-148b-3p
- hsa-miR-155-5p
- hsa-miR-15b-5p
- hsa-miR-16-5p
- hsa-miR-181a-5p
- hsa-miR-185-5p
- hsa-miR-186-5p
- hsa-miR-18a-3p
- hsa-miR-192-5p
- hsa-miR-193b-3p
- hsa-miR-196a-5p
- hsa-miR-19b-3p
- hsa-miR-21-5p
- hsa-miR-215-5p
- hsa-miR-222-3p
- hsa-miR-224-5p
- hsa-miR-23a-3p
- hsa-miR-23b-3p
- hsa-miR-24-3p
- hsa-miR-25-3p
- hsa-miR-26a-5p
- hsa-miR-26b-5p
- hsa-miR-30c-5p
- hsa-miR-320a-3p
- hsa-miR-34a-5p
- hsa-miR-361-5p
- hsa-miR-378a-5p
- hsa-miR-423-3p
- hsa-miR-423-5p
- hsa-miR-455-3p
- hsa-miR-484
- hsa-miR-532-3p
- hsa-miR-615-3p
- hsa-miR-652-3p
- hsa-miR-7-5p
- hsa-miR-744-5p
- hsa-miR-769-3p
- hsa-miR-877-3p
- hsa-miR-92a-3p
- hsa-miR-92b-3p
- hsa-miR-93-5p
- hsa-miR-98-5p
- hsa-miR-99a-5p
